Organism: Mus musculus
Source: MSigDB 2026.2.Mm, Mammalian Phenotype Ontology

Members (6):
Atp2b2, S1pr2, Cdh23, Slc12a2, Pcdh15, Hmx3

Gene set: MP_VESTIBULAR_SACCULAR_DEGENERATION
degeneration or loss of the smaller of the two sacs in the vestibule
Exact source: MP:0004329
